ventral midline development
Danio rerio, Gene Ontology annotations

The process whose specific outcome is the progression of the ventral midline over time, from its formation to the mature structure. In protostomes (such as insects, snails and worms) as well as deuterostomes (vertebrates), the midline is an embryonic region that functions in patterning of the adjacent nervous tissue. The ventral midline in insects is a cell population extending along the ventral surface of the embryo and is the region from which cells detach to form the ventrally located nerve cords. In vertebrates, the midline is originally located dorsally. During development, it folds inwards and becomes the ventral part of the dorsally located neural tube and is then called the ventral midline, or floor plate.

Identifier: GO:0007418
Parent terms: is a animal gross anatomical part developmental process; part of central nervous system development
Child terms with annotated genes: floor plate formation (9)
Aspect: biological process
Evidence codes: IMP mutant phenotype

Genes annotated directly (2):
- rfx4 (regulatory factor X, 4): acts upstream of or within, IMP PMID:29243319
- foxa2 (forkhead box A2): acts upstream of or within, IMP PMID:15677724

Further genes annotated to more specific terms (9):
- shha (sonic hedgehog signaling molecule a)
- foxh1 (forkhead box H1)
- mib1 (MIB E3 ubiquitin protein ligase 1)
- gli1 (GLI family zinc finger 1)
- nkx2.2a (NK2 homeobox 2a)
- sap130a (Sin3A associated protein 130 a)
- sap130b (Sin3A associated protein 130b)
- tdgf1 (teratocarcinoma-derived growth factor 1)
- smo (smoothened, frizzled class receptor)
